Organism: Drosophila melanogaster
Source: FlyEnrichr library GO Biological Process 2018
Set type: genes annotated to a Gene Ontology biological process

Genes (32):
Rbsn-5 capu cnc egl spn-E sqd par-1 SmD3 Pat1 Khc mago glo Hrb27C Rab6 chic DCP1 Chc exu stau Lkb1 spir Ge-1 lost slmb tsu
orb CG7483 Tm1 btz Ets97D DCTN2-p50 rump

Gene list: pole plasm oskar mRNA localization (GO:0045451)
